Organism: Homo sapiens
Source: DSigDB
Evidence: ChEMBL activity

Targets (1):
- CDK7 (cyclin dependent kinase 7)

Compound: Cdk9 Inhibitor II
